HIV-1 M:K_96CM-MP535: curated Gene Ontology annotations
Source: UniProt-GOA
Evidence codes: ISS sequence or structural similarity

host cell plasma membrane (cellular component, GO:0020002)
- env (Envelope glycoprotein gp160): located in, ISS
- gag (Gag polyprotein): located in, ISS

virion membrane (cellular component, GO:0055036)
- gag: located in, ISS

clathrin-dependent endocytosis of virus by host cell (biological process, GO:0075512)
- env: involved in, ISS

fusion of virus membrane with host plasma membrane (biological process, GO:0019064)
- env: involved in, ISS

viral protein processing (biological process, GO:0019082)
- env: involved in, ISS

virion attachment to host cell (biological process, GO:0019062)
- env: involved in, ISS
